SLC25A42 (Homo sapiens): relations recorded in curated interaction databases

SLC25A42 interacts with HDAC11 (IntAct/BioGRID) [PMID 23752268]; HLA-DRA (BioGRID) [PMID 33961781]; HNRNPL (BioGRID) [PMID 28611215]; HSPA8 (BioGRID) [PMID 33961781]; KRT31 (IntAct/BioGRID) [PMID 32296183]; KRT34 (IntAct/BioGRID) [PMID 32296183]; KRTAP10-8 (IntAct/BioGRID) [PMID 32296183]; MTUS2 (IntAct/BioGRID) [PMID 32296183]; OR7A5 (BioGRID) [PMID 33961781]; RAMP2 (BioGRID) [PMID 33961781]; SLC22A4 (BioGRID) [PMID 33961781].